# multiple sclerosis

Organism: Mus musculus
Source: Alliance of Genome Resources disease annotations
Evidence codes: IEA electronic annotation; TAS traceable author statement

A demyelinating disease that involves damage to the fatty myelin sheaths around the axons of the brain and spinal cord resulting in demyelination and scarring.

Associated genes (126):
- A2m (alpha-2-macroglobulin): implicated via orthology, IEA based on A2M (Hsa)
- Acan (aggrecan): marker via orthology, IEA based on ACAN (Hsa)
- Ache (acetylcholinesterase): marker via orthology, IEA based on ACHE (Hsa)
- Adipoq (adiponectin, C1Q and collagen domain containing): marker via orthology, IEA based on ADIPOQ (Hsa)
- Ager (advanced glycosylation end product-specific receptor): implicated via orthology, IEA based on AGER (Hsa)
- Agt (angiotensinogen): marker via orthology, IEA based on AGT (Hsa)
- Apoa1 (apolipoprotein A-I): marker via orthology, IEA based on APOA1 (Hsa)
- Apoc2 (apolipoprotein C2): implicated via orthology, IEA based on APOC2 (Hsa)
- Apoc2l (apolipoprotein C2 like): implicated via orthology, IEA based on APOC2 (Hsa)
- Aqp4 (aquaporin 4): implicated via orthology, IEA based on AQP4 (Hsa)
- B4galt5 (UDP-Gal:betaGlcNAc beta 1,4-galactosyltransferase, polypeptide 5): marker via orthology, IEA based on B4GALT5 (Hsa)
- B4galt6 (UDP-Gal:betaGlcNAc beta 1,4-galactosyltransferase, polypeptide 6): marker via orthology, IEA based on B4GALT6 (Hsa)
- Bcl2l2 (BCL2-like 2): marker via orthology, IEA based on BCL2L2 (Hsa)
- Bdnf (brain derived neurotrophic factor): marker via orthology, IEA based on BDNF (Hsa)
- Cacna1b (calcium channel, voltage-dependent, N type, alpha 1B subunit): marker via orthology, IEA based on CACNA1B (Hsa)
- Cav1 (caveolin 1, caveolae protein): implicated via orthology, IEA based on CAV1 (Hsa)
- Ccl1 (C-C motif chemokine ligand 1): implicated via orthology, IEA based on CCL1 (Hsa)
- Ccl11 (C-C motif chemokine ligand 11): implicated via orthology, IEA based on CCL13 (Hsa)
- Ccl12 (C-C motif chemokine ligand 12): implicated via orthology, IEA based on CCL2 (Hsa), CCL7 (Hsa) | marker via orthology, IEA based on CCL7 (Hsa)
- Ccl2 (C-C motif chemokine ligand 2): implicated via orthology, IEA based on CCL2 (Hsa)
- Ccl5 (C-C motif chemokine ligand 5): marker via orthology, IEA based on CCL5 (Hsa)
- Ccl7 (C-C motif chemokine ligand 7): marker via orthology, IEA based on CCL7 (Hsa)
- Ccr3 (C-C motif chemokine receptor 3): marker via orthology, IEA based on CCR3 (Hsa)
- Ccr5 (C-C motif chemokine receptor 5): implicated via orthology, IEA based on CCR5 (Hsa)
- Cd24a (CD24a antigen): implicated via orthology, IEA based on CD24 (Hsa)
- Cd28 (CD28 antigen): implicated via orthology, IEA based on CD28 (Hsa)
- Cd40 (CD40 antigen): implicated via orthology, IEA based on CD40 (Hsa)
- Cd46 (CD46 antigen, complement regulatory protein): implicated via orthology, IEA based on CD46 (Hsa)
- Cd86 (CD86 antigen): implicated via orthology, IEA based on CD86 (Hsa)
- Cfh (complement component factor h): marker via orthology, IEA based on CFH (Hsa)
- Cfhr4 (complement factor H-related 4): marker via orthology, IEA based on CFH (Hsa)
- Ciita (class II transactivator): implicated via orthology, IEA based on CIITA (Hsa)
- Clec16a (C-type lectin domain family 16, member A): implicated via orthology, IEA based on CLEC16A (Hsa)
- Cmpk2 (cytidine/uridine monophosphate kinase 2): marker via orthology, IEA based on CMPK2 (Hsa)
- Cnp (2',3'-cyclic nucleotide 3' phosphodiesterase): implicated via orthology, IEA based on CNP (Hsa)
- Cntf (ciliary neurotrophic factor): implicated via orthology, IEA based on CNTF (Hsa)
- Col1a1 (collagen, type I, alpha 1): marker via orthology, IEA based on COL1A1 (Hsa)
- Cst3 (cystatin C): marker via orthology, IEA based on CST3 (Hsa)
- Ctla4 (cytotoxic T-lymphocyte-associated protein 4): implicated via orthology, IEA based on CTLA4 (Hsa)
- Ctsb (cathepsin B): marker via orthology, IEA based on CTSB (Hsa)
- Edn1 (endothelin 1): marker via orthology, IEA based on EDN1 (Hsa)
- Fas (Fas cell surface death receptor): implicated via orthology, IEA based on FAS (Hsa) | marker via orthology, IEA based on FAS (Hsa)
- Fasl (Fas ligand): implicated via orthology, IEA based on FASLG (Hsa)
- Fcgr2b (Fc receptor, IgG, low affinity IIb): implicated via orthology, IEA based on FCGR2A (Hsa)
- Fcgr3 (Fc receptor, IgG, low affinity III): implicated via orthology, IEA based on FCGR2A (Hsa)
- Fcgr4 (Fc receptor, IgG, low affinity IV): marker via orthology, IEA based on FCGR3A (Hsa)
- Gabra3 (gamma-aminobutyric acid type A receptor subunit alpha 3): implicated via orthology, IEA based on GABRA3 (Hsa)
- Gc (vitamin D binding protein): implicated via orthology, IEA based on GC (Hsa)
- Gli1 (GLI-Kruppel family member GLI1): marker via orthology, IEA based on GLI1 (Hsa)
- Grm8 (glutamate receptor, metabotropic 8): marker via orthology, IEA based on GRM8 (Hsa)
- Grn (granulin): marker via orthology, IEA based on GRN (Hsa)
- Gstm1 (glutathione S-transferase, mu 1): implicated via orthology, IEA based on GSTM1 (Hsa)
- Gstm2 (glutathione S-transferase, mu 2): implicated via orthology, IEA based on GSTM1 (Hsa)
- Gstm3 (glutathione S-transferase, mu 3): implicated via orthology, IEA based on GSTM1 (Hsa)
- Gstm5 (glutathione S-transferase, mu 5): implicated via orthology, IEA based on GSTM3 (Hsa)
- Gstm6 (glutathione S-transferase, mu 6): implicated via orthology, IEA based on GSTM1 (Hsa)
- Gstp1 (glutathione S-transferase, pi 1): implicated via orthology, IEA based on GSTP1 (Hsa)
- Gstp2 (glutathione S-transferase, pi 2): implicated via orthology, IEA based on GSTP1 (Hsa)
- Gstp3 (glutathione S-transferase pi 3): implicated via orthology, IEA based on GSTP1 (Hsa)
- Gstt1 (glutathione S-transferase, theta 1): implicated via orthology, IEA based on GSTT1 (Hsa)
- H2-Aa (histocompatibility 2, class II antigen A, alpha): implicated via orthology, IEA based on HLA-DQA1 (Hsa)
- H2-Ab1 (histocompatibility 2, class II antigen A, beta 1): implicated via orthology, IEA based on HLA-DQB1 (Hsa)
- H2-Ea (histocompatibility 2, class II antigen E alpha): implicated via orthology, IEA based on HLA-DRA (Hsa)
- H2-Eb1 (histocompatibility 2, class II antigen E beta): implicated via orthology, IEA based on HLA-DRB1 (Hsa), HLA-DRB3 (Hsa); IEA based on HLA-DRB1 (Hsa)
- H2-Eb2 (histocompatibility 2, class II antigen E beta2): implicated via orthology, IEA based on HLA-DRB1 (Hsa); IEA based on HLA-DRB1 (Hsa), HLA-DRB3 (Hsa)
- H6pd (hexose-6-phosphate dehydrogenase (glucose 1-dehydrogenase)): implicated via orthology, IEA based on H6PD (Hsa)
- Hdac1 (histone deacetylase 1): marker via orthology, IEA based on HDAC1 (Hsa)
- Hsp90ab1 (heat shock protein 90 alpha (cytosolic), class B member 1): implicated via orthology, IEA based on HSP90AB1 (Hsa)
- Hspa8 (heat shock protein family A (Hsp70) member 8): marker via orthology, IEA based on HSPA8 (Hsa)
- Ifnb1 (interferon beta 1, fibroblast): implicated via orthology, IEA based on IFNB1 (Hsa)
- Ifng (interferon gamma): implicated via orthology, IEA based on IFNG (Hsa)
- Igf2 (insulin-like growth factor 2): marker via orthology, IEA based on IGF2 (Hsa)
- Il13 (interleukin 13): marker via orthology, IEA based on IL13 (Hsa)
- Il17a (interleukin 17A): marker via orthology, IEA based on IL17A (Hsa)
- Il1b (interleukin 1 beta): implicated via orthology, IEA based on IL1B (Hsa)
- Il21r (interleukin 21 receptor): implicated via orthology, IEA based on IL21R (Hsa)
- Il23r (interleukin 23 receptor): implicated via orthology, IEA based on IL23R (Hsa)
- Il2ra (interleukin 2 receptor, alpha chain): implicated via orthology, IEA based on IL2RA (Hsa)
- Il4 (interleukin 4): implicated via orthology, IEA based on IL4 (Hsa)
- Il4ra (interleukin 4 receptor, alpha): implicated via orthology, IEA based on IL4R (Hsa)
- Il6 (interleukin 6): implicated via orthology, IEA based on IL6 (Hsa)
- Irf5 (interferon regulatory factor 5): implicated via orthology, IEA based on IRF5 (Hsa)
- Jag1 (jagged 1): implicated via orthology, IEA based on JAG1 (Hsa) | marker via orthology, IEA based on JAG1 (Hsa)
- Kif1b (kinesin family member 1B): implicated via orthology, IEA based on KIF1B (Hsa)
- Kif5a (kinesin family member 5A): implicated via orthology, IEA based on KIF5A (Hsa)
- Lrch1 (leucine-rich repeats and calponin homology (CH) domain containing 1): implicated, TAS (Lrch1<em1Hwa>) PMID:28028151
- Mag (myelin-associated glycoprotein): marker via orthology, IEA based on MAG (Hsa)
- Mbp (myelin basic protein): implicated via orthology, IEA based on MBP (Hsa)
- Mmp12 (matrix metallopeptidase 12): implicated via orthology, IEA based on MMP12 (Hsa)
- Mmp9 (matrix metallopeptidase 9): marker via orthology, IEA based on MMP9 (Hsa) | implicated via orthology, IEA based on MMP9 (Hsa)
- Mog (myelin oligodendrocyte glycoprotein): implicated via orthology, IEA based on MOG (Hsa)
- Mphosph9 (M-phase phosphoprotein 9): implicated via orthology, IEA based on MPHOSPH9 (Hsa)
- mt-Atp6 (ATP synthase 6, mitochondrial): implicated via orthology, IEA based on MT-ATP6 (Hsa)
- mt-Atp8 (ATP synthase 8, mitochondrial): implicated via orthology, IEA based on MT-ATP8 (Hsa)
- mt-Nd1 (NADH dehydrogenase 1, mitochondrial): marker via orthology, IEA based on MT-ND1 (Hsa)
- mt-Nd2 (NADH dehydrogenase 2, mitochondrial): implicated via orthology, IEA based on MT-ND2 (Hsa)
- Ndufs2 (NADH:ubiquinone oxidoreductase core subunit S2): implicated via orthology, IEA based on NDUFS2 (Hsa)
- Nectin2 (nectin cell adhesion molecule 2): implicated via orthology, IEA based on NECTIN2 (Hsa)
- Nefh (neurofilament, heavy polypeptide): marker via orthology, IEA based on NEFH (Hsa)
- Nefl (neurofilament, light polypeptide): marker via orthology, IEA based on NEFL (Hsa)
- Ngfr (nerve growth factor receptor (TNFR superfamily, member 16)): marker via orthology, IEA based on NGFR (Hsa)
- Notch4 (notch 4): implicated via orthology, IEA based on NOTCH4 (Hsa)
- Padi2 (peptidyl arginine deiminase, type II): implicated, TAS (Tg(Mbp-Pad2)28Fgm) PMID:19093029 | implicated via orthology, IEA based on Padi2 (Rno)
- Phactr2 (phosphatase and actin regulator 2): implicated via orthology, IEA based on PHACTR2 (Hsa)
- Pla2g7 (phospholipase A2, group VII (platelet-activating factor acetylhydrolase, plasma)): marker via orthology, IEA based on PLA2G7 (Hsa)
- Plp1 (proteolipid protein (myelin) 1): implicated via orthology, IEA based on PLP1 (Hsa)
- Pnmt (phenylethanolamine-N-methyltransferase): implicated via orthology, IEA based on PNMT (Hsa)
- Polg (polymerase (DNA directed), gamma): implicated via orthology, IEA based on POLG (Hsa)
- Prf1 (perforin 1 (pore forming protein)): implicated, TAS (Prf1<tm1Sdz>) PMID:9736651 | implicated via orthology, IEA based on PRF1 (Hsa)
- Prkn (parkin RBR E3 ubiquitin protein ligase): marker via orthology, IEA based on PRKN (Hsa)
- Psmb9 (proteasome (prosome, macropain) subunit, beta type 9 (large multifunctional peptidase 2)): implicated via orthology, IEA based on PSMB9 (Hsa)
- Ptpn22 (protein tyrosine phosphatase, non-receptor type 22 (lymphoid)): implicated via orthology, IEA based on PTPN22 (Hsa)
- Ptprc (protein tyrosine phosphatase receptor type C): implicated via orthology, IEA based on PTPRC (Hsa)
- Rgma (repulsive guidance molecule family member A): implicated via orthology, IEA based on RGMA (Hsa)
- Rhoa (ras homolog family member A): marker via orthology, IEA based on RHOA (Hsa)
- Sh2d2a (SH2 domain containing 2A): implicated via orthology, IEA based on SH2D2A (Hsa)
- Shh (sonic hedgehog signaling molecule): marker via orthology, IEA based on SHH (Hsa)
- Slc11a1 (solute carrier family 11 (proton-coupled divalent metal ion transporters), member 1): implicated via orthology, IEA based on SLC11A1 (Hsa)
- Sox2 (SRY (sex determining region Y)-box 2): marker via orthology, IEA based on SOX2 (Hsa)
- Spp1 (secreted phosphoprotein 1): implicated via orthology, IEA based on SPP1 (Hsa)
- Tap2 (transporter 2, ATP-binding cassette, sub-family B (MDR/TAP)): implicated via orthology, IEA based on TAP2 (Hsa)
- Tlr4 (toll-like receptor 4): marker via orthology, IEA based on TLR4 (Hsa)
- Tnf (tumor necrosis factor): implicated via orthology, IEA based on TNF (Hsa) | marker via orthology, IEA based on TNF (Hsa) | implicated, TAS (Tg(Tnf)6074Gkl) PMID:9736029
- Tnfrsf1a (tumor necrosis factor receptor superfamily, member 1a): implicated via orthology, IEA based on TNFRSF1A (Hsa)
- Tnfsf9 (tumor necrosis factor (ligand) superfamily, member 9): marker via orthology, IEA based on TNFSF9 (Hsa)
- Vdr (vitamin D (1,25-dihydroxyvitamin D3) receptor): implicated via orthology, IEA based on VDR (Hsa)

Further genes annotated to more specific terms (26):
Adamts14, Apoa4, Bche, Cd36, Cd80, Chi3l1, Chia1, Chil3, Chil4, Chil5, Chil6, Chit1, Cspg4, Ctss, Havcr1, Igfbp3, Klc1, Mmp19, Nod2, Nog, S100b, Serpine1, Timd2, Timd5, Timd6,
Timp1

Identifier: DOID:2377
Synonyms: acute fulminating multiple sclerosis; disseminated sclerosis; generalized multiple sclerosis; insular sclerosis; MS; MS (Multiple Sclerosis)
Parent terms: is a Demyelinating Autoimmune Diseases, CNS
Child terms with annotated genes: primary progressive multiple sclerosis (11); relapsing-remitting multiple sclerosis (30)
